regulation of midbrain dopaminergic neuron differentiation
Canis lupus familiaris, Gene Ontology annotations

Any process that modulates the frequency, rate or extent of midbrain dopaminergic neuron differentiation.

Identifier: GO:1904956
Synonyms: regulation of DA neurogenesis from midbrain floor plate; regulation of mDA neuron differentiation; regulation of midbrain DA neurogenesis; regulation of midbrain dopaminergic neuron production
Parent terms: is a regulation of dopaminergic neuron differentiation
Regulates: regulates midbrain dopaminergic neuron differentiation
Aspect: biological process
Evidence codes: IEA electronic annotation

Genes annotated directly (2):
- SFRP1 (secreted frizzled related protein 1): involved in, IEA
- SFRP2 (secreted frizzled related protein 2): involved in, IEA
